Organism: Homo sapiens
Source: Gene Ontology annotations
Aspect: biological process
Evidence codes: IBA biological aspect of ancestor; IDA direct assay; IEA electronic annotation; IEP expression pattern; IMP mutant phenotype; ISS sequence or structural similarity; NAS non-traceable author statement

Genes annotated directly (30):
- AKTIP (AKT interacting protein): involved in, IMP PMID:18799622
- ALS2 (alsin Rho guanine nucleotide exchange factor ALS2): involved in, NAS PMID:12837691
- ANXA8 (annexin A8): involved in, IMP PMID:18923148; IBA
- ARFGEF2 (ARF guanine nucleotide exchange factor 2): involved in, IMP PMID:20360857; IBA
- BLOC1S6 (biogenesis of lysosomal organelles complex 1 subunit 6): involved in, IEA
- CHMP2B (charged multivesicular body protein 2B): involved in, IMP (occurs in neuron) PMID:16041373
- DNAJC13 (DnaJ heat shock protein family (Hsp40) member C13): involved in, IMP PMID:24643499; IEA
- DNM1 (dynamin 1): involved in, IMP PMID:19706678
- EXOC8 (exocyst complex component 8): involved in, IMP PMID:24344185
- FHIP1B (FHF complex subunit HOOK interacting protein 1B): involved in, IMP PMID:18799622; IBA
- HOOK1 (hook microtubule tethering protein 1): involved in, IMP PMID:18799622; IEA
- HOOK2 (hook microtubule tethering protein 2): involved in, IMP PMID:18799622; IEA
- HOOK3 (hook microtubule tethering protein 3): involved in, IMP PMID:18799622
- LAMTOR1 (late endosomal/lysosomal adaptor, MAPK and MTOR activator 1): involved in, ISS; IEA
- LAPTM4B (lysosomal protein transmembrane 4 beta): involved in, IMP PMID:21224396
- PHETA1 (PH domain containing endocytic trafficking adaptor 1): involved in, IMP PMID:21233288; IBA
- PHETA2 (PH domain containing endocytic trafficking adaptor 2): involved in, IMP PMID:21233288; IBA
- PIK3C3 (phosphatidylinositol 3-kinase catalytic subunit type 3): involved in, IEA
- PLEKHF1 (pleckstrin homology and FYVE domain containing 1): involved in, IMP PMID:22115783; IBA
- RAB22A (RAB22A, member RAS oncogene family): involved in, IEP PMID:11870209
- RNF26 (ring finger protein 26): involved in, IDA PMID:27368102
- SNX10 (sorting nexin 10): involved in, IMP PMID:17012226
- SNX33 (sorting nexin 33): involved in, IMP PMID:21048941
- SQSTM1 (sequestosome 1): involved in, IDA PMID:27368102; IBA
- UBR4 (ubiquitin protein ligase E3 component n-recognin 4): involved in, ISS; IEA
- USP8 (ubiquitin specific peptidase 8): involved in, IBA; IEA
- VPS18 (VPS18 core subunit of CORVET and HOPS complexes): involved in, IDA PMID:18799622; IBA
- VPS33B: involved in, IMP PMID:23918659
- WASH3P (WASP family homolog 3, pseudogene): involved in, IMP PMID:20175130
- WASHC4 (WASH complex subunit 4): involved in, IMP PMID:23676666

Genes annotated directly: involved in, IBA (7):
VPS11, WASHC5, PLEKHF2, PI4K2B, PI4K2A, USP50, ANXA8L1

Further genes annotated to more specific terms (54):
ATP6V1D CHMP4C RILP MVB12B RAB11A SNF8 VPS37A SNX1 STAM2 CHMP1B CHMP3 CHMP6 ATP6V1F VPS28 RNASEK IST1 CORO1C CHMP1A VPS4A MVB12A VPS37C TSG101 VPS37D HGS SNX3
STX6 VPS37B CHMP2A ATP6AP1 TMCC1 CHMP4A UBAP1 ATP6V1A VPS4B STAM ATP6V0B ATP6V1H FASLG MICALL2 VTA1 CHMP7 TMEM9 ATP6AP2 ATP6V0A1 VPS25 CLCN3 CHMP4B ATP6V0C SNX5 VPS36
PDCD6IP CHMP5 EEA1 RAB27A

GO term: endosome organization
A process that is carried out at the cellular level which results in the assembly, arrangement of constituent parts, or disassembly of endosomes.
Identifier: GO:0007032
Synonyms: endosome organisation
Parent terms: is a vesicle organization; part of endomembrane system organization
Child terms with annotated genes: synaptic vesicle to endosome fusion (2); multivesicular body organization (33); endosomal lumen acidification (13); intralumenal vesicle formation (2); endosome membrane tubulation (5)
